intermediate filament (GO:0005882)
Rattus norvegicus, miEAA, GO Annotations indirect mature

microRNAs (15):
rno-let-7a-5p, rno-let-7b-5p, rno-let-7c-5p, rno-let-7d-3p, rno-let-7i-5p, rno-miR-1-3p, rno-miR-129-5p, rno-miR-138-5p, rno-miR-17-5p, rno-miR-185-5p, rno-miR-223-3p, rno-miR-320-3p, rno-miR-378a-5p, rno-miR-382-5p, rno-miR-92a-3p
